Kinase: KDR (kinase insert domain receptor)
Species: Homo sapiens
Database: KEA3, HIPPIE library
Content: binding partners from HIPPIE

Interacting proteins (119):
ACP1, AIMP2, ANXA5, APP, ATP5F1A, ATR, BDNF, BMP4, BMX, BTRC, C6orf58, CAV1, CBL, CDH5, COL18A1, CRK, CSF2RB, CSNK1D, CTNNB1, CUL1, DNM2, DUSP19, EEA1, EGF, EPN1,
ETS1, FBXO25, FBXW11, FES, FGF1, FGF2, FLT1, FLT4, FRS2, FYN, GABARAP, GATC, GNA11, GNAQ, GRB10, GRB2, GREM1, HGF, HSP90AA1, HSPD1, HSPG2, ILKAP, IQGAP1, ITCH, ITGA2,
ITGB3, KDR, LRP8, MAP3K13, MAPK1, MET, MYO1C, NAXD, NCK1, NCOA4, NEDD4, NEDD4L, NPM1, NRP1, P2RY2, PALLD, PDCD6, PDGFA, PDGFC, PDGFRB, PIK3CA, PIK3CD, PIK3CG, PIK3R2, PIK3R3,
PKM, PLCG1, PLCG2, PLXNA1, PPM1A, PPM1B, PTK2, PTK2B, PTPN11, PTPN12, PTPN6, PTPRC, PTPRJ, PTPRR, PXN, RAB5A, RALGDS, RASA1, RNF41, SCUBE2, SH2D2A, SH3GL1, SH3GL3, SH3GLB1, SH3GLB2,
SHB, SHC1, SHC2, SOS1, SRC, STAT1, STYX, TIMP3, TNFRSF25, TUT7, TXNIP, VEGFA, VEGFB, VEGFC, VEGFD, WWP1, YES1, YWHAG, ZSCAN21
